GO term: negative regulation of centriole replication
Species: Canis lupus familiaris
Database: Gene Ontology annotations
Description: Any process that stops, prevents, or reduces the frequency, rate or extent of centriole replication.
Identifier: GO:0046600
Synonyms: down regulation of centriole replication; down-regulation of centriole replication; downregulation of centriole replication
Parent terms: is a negative regulation of centrosome duplication; is a regulation of centriole replication; is a negative regulation of organelle assembly
Regulates: negatively regulates centriole replication
Aspect: biological process
Evidence codes: IBA biological aspect of ancestor; IEA electronic annotation

Genes annotated directly (4):
- CDK5RAP2 (CDK5 regulatory subunit associated protein 2): involved in, IBA; IEA
- KAT2A (lysine acetyltransferase 2A): involved in, IEA
- RBM14 (RNA binding motif protein 14): involved in, IEA
- SAXO6 (stabilizer of axonemal microtubules 6): involved in, IEA
